Gene list: 3'-5' DNA helicase activity (GO:0043138)
Species: Caenorhabditis elegans
Database: WormEnrichr library GO Molecular Function 2018
Set type: genes annotated to a Gene Ontology molecular function

Genes (11):
rcq-5, psf-1, rha-1, Y54E2A.4, evl-18, wrn-1, sld-5, psf-2, xpb-1, K02F3.12, him-6
